Organism: Homo sapiens
Source: Alliance of Genome Resources disease annotations
Evidence codes: IAGP association of genotype and phenotype

Associated genes (1):
- SMPD1 (sphingomyelin phosphodiesterase 1): implicated, IAGP

Disease: Niemann-Pick disease type B
A Niemann-Pick disease characterized by visceral involvement only and survival into adulthood that has material basis in an autosomal recessive mutation of the SMPD1 gene on chromosome 11p15.4.
Identifier: DOID:0070112
Synonyms: acid sphingomyelinase deficiency, visceral type; Niemann Pick's disease type B; Niemann-Pick disease, adult non neuronopathic; Niemann-Pick disease, non neuronopathic type; Niemann-Pick disease, visceral; sphingomyelin/cholesterol lipidosis
Parent terms: is a Niemann-Pick disease
